plasma membrane tubulation
Drosophila melanogaster, Gene Ontology annotations

A membrane tubulation process occurring in a plasma membrane.

Identifier: GO:0097320
Parent terms: is a plasma membrane organization
Aspect: biological process
Evidence codes: IBA biological aspect of ancestor; IDA direct assay; IEA electronic annotation; IMP mutant phenotype; ISS sequence or structural similarity

Genes annotated directly (8):
- Arp3 (Actin-related protein 3): involved in, IMP PMID:23424199
- Cip4 (Cdc42-interacting protein 4): involved in, IMP PMID:23424199; IDA PMID:25413347; IBA
- dia (diaphanous): involved in, IMP PMID:23424199
- EndoA (Endophilin A): involved in, IDA PMID:22998870
- EndoB (Endophilin B): involved in, ISS
- Nost (Nostrin): involved in, IDA PMID:25413347
- SH3PX1 (SH3 and PX domain containing 1): involved in, IBA
- Synd (Syndapin): involved in, IBA; IEA
